# endosome fission

Organism: Saccharomyces cerevisiae S288C
Source: Gene Ontology annotations
Aspect: biological process
Evidence codes: IMP mutant phenotype

The process by which early and late endosomes undergo budding and fission reactions that separate regions destined for lysosomal degradation from carriers to be recycled to the plasma membrane.

Genes annotated directly (1):
- VPS1 (dynamin-like GTPase VPS1): acts upstream of or within, IMP (part of retrograde transport, endosome to Golgi) PMID:24567361

Identifier: GO:0140285
Parent terms: is a organelle fission
